GO term: L-aspartate transmembrane transport
Species: Homo sapiens
Database: Gene Ontology annotations
Description: The directed movement of L-aspartate across a membrane by means of some agent such as a transporter or a pore.
Identifier: GO:0070778
Parent terms: is a aspartate transmembrane transport; is a L-alpha-amino acid transmembrane transport
Child terms with annotated genes: L-aspartate import across plasma membrane (6)
Aspect: biological process
Evidence codes: IBA biological aspect of ancestor; IDA direct assay; IEA electronic annotation; ISS sequence or structural similarity

Genes annotated directly (2):
- SLC1A1 (solute carrier family 1 member 1): involved in, IDA (occurs in plasma membrane) PMID:7914198; ISS
- SLC1A2 (solute carrier family 1 member 2): involved in, ISS; IBA

Genes annotated directly: involved in, IEA (5):
SLC25A13, UCP2, SLC25A22, SLC25A18, SLC25A12

Further genes annotated to more specific terms (4):
SLC1A3, SLC1A6, SLC1A4, SLC1A5
